Relations of Homo sapiens FOXP1 in MSigDB transcription factor motif sets, through Pathway Commons

FOXP1 has its expression controlled by ATF1; ATP12A; BPTF; CDC5L; CDX2; CEBPA; CEBPB; CEBPD; ETS1; ETS2; FOXA1; FOXJ2; FOXO4; GABPA; GABPB2; GATA1; GATA6; HLF; HMGA1; KAT2B; LEF1; MAFG; MEF2A; MSX1; MYB.
FOXP1 has its expression controlled by NHLH1; NKX2-1; NR1H3; PAX4; POU2F1; POU3F2; POU6F1; PRRX2; REPIN1; RXRB; SMAD3; SP3; SREBF1; SRF; STAT5A; TAL1; TCF3; TCF4; TEF; TFAP4; YY1; ZBTB18; ZEB1; ZHX2; ZIC2.
FOXP1 has its expression controlled by ZIC3.